Organism: Homo sapiens
Source: miEAA, GO Annotations indirect mature

microRNAs (183):
hsa-let-7b-5p, hsa-miR-106a-3p, hsa-miR-106b-5p, hsa-miR-1178-3p, hsa-miR-122-3p, hsa-miR-1225-3p, hsa-miR-1233-3p, hsa-miR-1236-3p, hsa-miR-124-3p, hsa-miR-1245a, hsa-miR-125a-3p, hsa-miR-1281, hsa-miR-1303, hsa-miR-1304-3p, hsa-miR-1324, hsa-miR-1343-3p, hsa-miR-1470, hsa-miR-147a, hsa-miR-149-3p, hsa-miR-155-5p, hsa-miR-16-5p, hsa-miR-186-3p, hsa-miR-186-5p, hsa-miR-18a-3p, hsa-miR-190a-3p,
hsa-miR-1913, hsa-miR-196b-5p, hsa-miR-1976, hsa-miR-19a-5p, hsa-miR-19b-1-5p, hsa-miR-19b-2-5p, hsa-miR-203b-3p, hsa-miR-2052, hsa-miR-208a-3p, hsa-miR-208b-3p, hsa-miR-21-5p, hsa-miR-2110, hsa-miR-2113, hsa-miR-221-5p, hsa-miR-223-5p, hsa-miR-2276-3p, hsa-miR-23a-5p, hsa-miR-23b-5p, hsa-miR-26b-5p, hsa-miR-297, hsa-miR-31-5p, hsa-miR-3127-3p, hsa-miR-3150a-3p, hsa-miR-3152-5p, hsa-miR-3155a,
hsa-miR-3155b, hsa-miR-3163, hsa-miR-3176, hsa-miR-3202, hsa-miR-324-3p, hsa-miR-324-5p, hsa-miR-335-5p, hsa-miR-342-5p, hsa-miR-34a-5p, hsa-miR-3650, hsa-miR-3689d, hsa-miR-378a-5p, hsa-miR-3922-3p, hsa-miR-3934-3p, hsa-miR-3934-5p, hsa-miR-3973, hsa-miR-410-3p, hsa-miR-421, hsa-miR-4260, hsa-miR-4270, hsa-miR-4271, hsa-miR-4441, hsa-miR-4446-5p, hsa-miR-4450, hsa-miR-4455,
hsa-miR-4469, hsa-miR-4485-5p, hsa-miR-4505, hsa-miR-450a-2-3p, hsa-miR-4524b-3p, hsa-miR-4635, hsa-miR-4651, hsa-miR-4664-5p, hsa-miR-4667-3p, hsa-miR-4680-5p, hsa-miR-4687-3p, hsa-miR-4690-3p, hsa-miR-4695-3p, hsa-miR-4722-3p, hsa-miR-4725-3p, hsa-miR-4727-5p, hsa-miR-4728-5p, hsa-miR-4731-5p, hsa-miR-4747-5p, hsa-miR-4749-3p, hsa-miR-4753-3p, hsa-miR-4757-5p, hsa-miR-484, hsa-miR-5001-3p, hsa-miR-5010-3p,
hsa-miR-5011-5p, hsa-miR-511-3p, hsa-miR-5193, hsa-miR-5196-5p, hsa-miR-520g-3p, hsa-miR-520h, hsa-miR-548u, hsa-miR-5572, hsa-miR-561-3p, hsa-miR-567, hsa-miR-5685, hsa-miR-574-5p, hsa-miR-5787, hsa-miR-608, hsa-miR-625-5p, hsa-miR-640, hsa-miR-6499-3p, hsa-miR-6513-3p, hsa-miR-6515-3p, hsa-miR-660-3p, hsa-miR-6727-3p, hsa-miR-6737-5p, hsa-miR-6738-3p, hsa-miR-6742-3p, hsa-miR-6744-3p,
hsa-miR-6747-3p, hsa-miR-6747-5p, hsa-miR-6749-3p, hsa-miR-6754-5p, hsa-miR-6756-3p, hsa-miR-6759-3p, hsa-miR-6763-5p, hsa-miR-6769a-3p, hsa-miR-6780b-5p, hsa-miR-6783-3p, hsa-miR-6785-5p, hsa-miR-6787-3p, hsa-miR-6790-3p, hsa-miR-6791-3p, hsa-miR-6795-3p, hsa-miR-6795-5p, hsa-miR-6803-3p, hsa-miR-6807-5p, hsa-miR-6809-3p, hsa-miR-6810-5p, hsa-miR-6812-5p, hsa-miR-6817-3p, hsa-miR-6818-5p, hsa-miR-6819-3p, hsa-miR-6819-5p,
hsa-miR-6821-3p, hsa-miR-6826-3p, hsa-miR-6829-3p, hsa-miR-6832-3p, hsa-miR-6836-3p, hsa-miR-6852-5p, hsa-miR-6857-5p, hsa-miR-6865-3p, hsa-miR-6867-5p, hsa-miR-6873-3p, hsa-miR-6877-3p, hsa-miR-6878-3p, hsa-miR-6883-5p, hsa-miR-6887-3p, hsa-miR-6887-5p, hsa-miR-6890-3p, hsa-miR-7106-3p, hsa-miR-7110-3p, hsa-miR-7155-5p, hsa-miR-7158-3p, hsa-miR-7161-5p, hsa-miR-7515, hsa-miR-764, hsa-miR-7845-5p, hsa-miR-7974,
hsa-miR-7977, hsa-miR-8068, hsa-miR-8073, hsa-miR-8079, hsa-miR-8087, hsa-miR-889-5p, hsa-miR-9-3p, hsa-miR-939-3p

microRNA set: regulation of voltage-gated calcium channel activity (GO:1901385)
